Organism: Bos taurus
Source: Gene Ontology annotations
Aspect: molecular function
Evidence codes: IBA biological aspect of ancestor; IEA electronic annotation

Genes annotated directly (1):
- KMO: enables, IEA; IBA

GO term: kynurenine 3-monooxygenase activity
Catalysis of the reaction: L-kynurenine + H+ + NADPH + O2 = 3-hydroxy-L-kynurenine + H2O + NADP+.
Identifier: GO:0004502
Synonyms: kynurenine 3-hydroxylase activity
Parent terms: is a oxidoreductase activity, acting on paired donors, with incorporation or reduction of molecular oxygen, NAD(P)H as one donor, and incorporation of one atom of oxygen
